Organism: Macaca mulatta
Source: Gene Ontology annotations
Aspect: biological process
Evidence codes: IEA electronic annotation

Genes annotated directly (2):
- PON3 (paraoxonase 3): involved in, IEA
- PON1 (paraoxonase 1): involved in, IEA

Further genes annotated to more specific terms (188):
A0A5F7ZCS3, A0A5F8A282, AADAT, AASS, ABAT, ABCD1, ABCD2, ABCD3, ABCD4, ABHD1, ABHD2, ABHD3, ACAA1, ACAA2, ACAD10, ACAD11, ACAD8, ACADL, ACADM, ACADS, ACADSB, ACADVL, ACMSD, ACOT7, ACOT8,
ACOX1, ACOX2, ACOX3, ACSF3, ADIPOQ, ADTRP, AFMID, AGMAT, AGXT, AGXT2, AIG1, AKR1A1, ALDH18A1, ALDH1L1, ALDH1L2, ALDH4A1, ALDH5A1, ALDH6A1, ALDH7A1, AMDHD1, AMDHD2, AMT, ARG1, ASRGL1, AUH,
BCAT1, BCAT2, BCKDHA, BCKDHB, BDH2, BGLAP, BLMH, CDO1, CPT1A, CPT1B, CPT1C, CPT2, CRAT, CROT, CRYM, CYP26A1, CYP26B1, CYP26C1, CYP2W1, CYP4F11, DAO, DBT, DCXR, DDAH1, DDO,
DECR1, DECR2, DLD, DLST, DPEP1, DPEP2, DPEP3, ECH1, ECHDC1, ECHDC2, ECHS1, ECI1, ECI2, EHHADH, ETFA, ETFB, ETFDH, F7CFF5, FAH, FTCD, GCAT, GCDH, GCSH, GLDC, GLS,
GLS2, GLUD1, GNPDA1, GNPDA2, GOT1, GOT2, GPT, GPT2, GSTZ1, HAAO, HACL1, HADH, HADHA, HADHB, HAL, HAO1, HDC, HGD, HIBADH, HIBCH, HMGCL, HMGCLL1, HNRNPL, HOGA1, HPD,
HSD17B10, HSD17B4, IDO1, IDO2, IL4I1, IVD, KMO, KYNU, LDHA, LDHAL6A, LDHAL6B, LDHB, LDHC, LDHD, LOC114670386, LOC696854, LOC699486, LOC704978, LOC708660, LPIN1, LPIN2, LPIN3, MAT1A, MCCC2, MPST,
MTHFS, MTRR, NOS1, NOS2, NOS3, NPL, OAT, OTC, PAH, PCCB, PEX2, PHYH, PIPOX, PPARD, PPM1K, PRODH, PRODH2, PYCR1, QPRT, RENBP, RIMKLA, SDS, SDSL, SEC61A2, SHMT1,
SHMT2, SLC16A1, SLC16A3, SLC25A17, SLC25A44, SLC27A2, SORD, TAT, TDH, TDO2, TMEM91, TST, UROC1

GO term: carboxylic acid catabolic process
The chemical reactions and pathways resulting in the breakdown of carboxylic acids, any organic acid containing one or more carboxyl (-COOH) groups.
Identifier: GO:0046395
Synonyms: carboxylic acid breakdown; carboxylic acid catabolism; carboxylic acid degradation
Parent terms: is a carboxylic acid metabolic process; is a small molecule catabolic process
Child terms with annotated genes: sulfur amino acid catabolic process (7); aromatic amino acid catabolic process (20); branched-chain amino acid catabolic process (24); N-acetylneuraminate catabolic process (5); leukotriene catabolic process (4); dicarboxylic acid catabolic process (12); monocarboxylic acid catabolic process (86); proteinogenic amino acid catabolic process (81); non-proteinogenic amino acid catabolic process (9)
